Gene set: Glycosphingolipid catabolism
Species: Homo sapiens
Database: Harmonizome dataset Reactome Pathways 2024
Link: https://reactome.org/PathwayBrowser/#/R-HSA-9840310
Set type: pathway
Association: protein-pathway associations from curated pathways
Measurement: association by literature curation

Genes (39):
- ARSD (arylsulfatase D)
- GM2A (ganglioside GM2 activator)
- ARSL (arylsulfatase L)
- SMPD3 (sphingomyelin phosphodiesterase 3)
- ARSJ (arylsulfatase family member J)
- HEXB (hexosaminidase subunit beta)
- SMPD1 (sphingomyelin phosphodiesterase 1)
- ENPP7 (ectonucleotide pyrophosphatase/phosphodiesterase 7)
- NEU3 (neuraminidase 3)
- SMPD4 (sphingomyelin phosphodiesterase 4)
- ARSH (arylsulfatase family member H)
- PSAP (prosaposin)
- ARSI (arylsulfatase family member I)
- GBA1 (glucosylceramidase beta 1)
- GLA (galactosidase alpha)
- M6PR (mannose-6-phosphate receptor, cation dependent)
- ARSK (arylsulfatase family member K)
- NEU1 (neuraminidase 1)
- ARSG (arylsulfatase G)
- ARSA (arylsulfatase A)
- GLB1L2 (galactosidase beta 1 like 2)
- GLB1 (galactosidase beta 1)
- GALC (galactosylceramidase)
- SUMF1 (sulfatase modifying factor 1)
- CTSA (cathepsin A)
- SMPD2 (sphingomyelin phosphodiesterase 2)
- GLB1L3 (galactosidase beta 1 like 3)
- NEU2 (neuraminidase 2)
- STS (steroid sulfatase)
- HEXA (hexosaminidase subunit alpha)
- ASAH1 (N-acylsphingosine amidohydrolase 1)
- GLB1L (galactosidase beta 1 like)
- GBA3 (glucosylceramidase beta 3 (gene/pseudogene))
- SUMF2 (sulfatase modifying factor 2)
- ASAH2 (N-acylsphingosine amidohydrolase 2)
- GBA2 (glucosylceramidase beta 2)
- NEU4 (neuraminidase 4)
- ARSB (arylsulfatase B)
- ARSF (arylsulfatase F)
